CTP synthase activity
Danio rerio, Gene Ontology annotations

Catalysis of the reaction: ATP + UTP + glutamine + H20= ADP + phosphate + CTP + glutamate.

Identifier: GO:0003883
Parent terms: is a ligase activity, forming carbon-nitrogen bonds
Aspect: molecular function
Evidence codes: IBA biological aspect of ancestor; IEA electronic annotation; ISS sequence or structural similarity

Genes annotated directly (2):
- ctps1b (CTP synthase 1b): enables, IEA
- ctps1a (CTP synthase 1a): enables, IEA; ISS; IBA
